maple syrup urine disease type IA
Caenorhabditis elegans, Alliance of Genome Resources disease annotations

A maple syrup urine disease characterized by mental and physical retardation, feeding problems, and a maple syrup odor to the urine that has material basis in homozygous or compound heterozygous mutation in the BCKDHA gene, which encodes the E1-alpha subunit of the branched-chain alpha-keto acid dehydrogenase complex (BCKDC), on chromosome 19q13.

Identifier: DOID:0061203
Synonyms: BCKDHA-RELATED DISORDER; Maple Syrup Urine Disease, Intermediate, Type IA; Maple Syrup Urine Disease, Type 1A; MSUD1A
Parent terms: is a autosomal recessive disease; is a maple syrup urine disease
Evidence codes: IEA electronic annotation

Associated genes (1):
- bckd-1A (2-oxoisovalerate dehydrogenase subunit alpha;2-oxoisovalerate dehydrogenase subunit alpha, mitochondrial): implicated via orthology, IEA based on BCKDHA (Hsa)
